Transcription factor: STAT5B (signal transducer and activator of transcription 5B)
Species: Homo sapiens
Database: ChEA3 tissue library, lung
Content: genes co-expressed with the factor in samples of this tissue

Co-expressed genes (300):
HECA ITPKB MAP3K3 SMAP2 FOXO1 CYTH1 PREX1 STAT5A PPP1R16B RNF38 ZFP36L2 GNA13 LRRC8C PHF1 TNFRSF1B RASGRP1 KIF21B SMARCA2 RORA PLCL2 CCSER2 SIK3 PTGER4 CTLA4 FMNL1
NLRP6 TSC22D3 BMAL1 NIBAN1 FYN PIK3R1 CREBRF RNF166 GRK2 KAT2B MGAT4A MSL2 MVB12B SNRK PBX4 PNRC1 RASSF2 SYTL3 CYLD BTN3A1 RAPGEF1 PDE4A RASSF5 CCDC88B CDC42SE2
ARID5A PIK3IP1 PELI1 EIF4E3 PRDM1 CERK PDE4B HLA-E LCP1 RAB8B NOD2 ZDHHC18 GTPBP1 CORO7 CD5 AGTPBP1 ERN1 SIAH2 IKZF1 RALGDS CSGALNACT2 DUSP1 ADORA2A ZC3HAV1 CYTIP
JAK1 PIK3R5 MECP2 INPP5D CASS4 HBP1 WAS SMAD7 TNFAIP3 IQSEC1 ZHX2 RP11-61L23.2 IL12RB2 FLI1 BRD1 CBX7 GMIP ELF1 WIPF1 NCOA1 SPATA13 BTG1 NR3C1 LPAR2 BATF
LAPTM5 ELMO2 GGA2 LCP2 ABHD17A RFTN1 CCDC69 HLA-B MYO1F BCL2L11 MSL3 RHBDD2 AC125232.1 SESN1 GBP2 TGFBR3 CD28 TAP1 SARAF ARHGEF1 ITPRIPL1 CD6 SLC2A3 ZNF831 SRGN
PLEKHO2 SAMSN1 FAM107B PPTC7 ETS1 CREM CSRNP1 RGS2 PRKCH DOCK2 IL18RAP HLA-C ALKBH5 SH3TC1 ARHGAP45 RAP1A PER1 ICOS IRF1 EVI2B JAML IL10RA SATB1 RUNX3 ZC3H7A
TAGAP CDC14A POU5F1P3 NSMCE3 UHRF2 SELL NFKB1 FOXJ2 C17orf107 TXNIP FAM53B CSF2RB AKAP17A IL18R1 IKZF5 FOSL2 FAM78A ARHGEF3 TSPYL2 IL7R DENND1C SUSD6 CDKN1B PPP2R5A APOL3
ELL EZH1 CLK1 FBXL14 UBC PRDX3P1 NCK2 NFATC2 NFATC1 DDX24 STK10 ARRB2 DNAJB1 P2RY10 RNF149 ADGRE5 CXorf65 BRD9P2 ELMO1 IRF4 JUNB NFIL3 MXI1 DEF6 CD40LG
ADCY7 CELF2 LITAF SNAI3 EVL CHST11 CD7 BTG2 BCL3 OPTN PPP3CC MADD ACAP1 MYLIP FNBP1 FGD3 SPOCK2 CD4 PDE7A SUN2 BCL6 NR4A2 TGFB1 SIPA1 SOS2
MARCHF8 DPEP2 RAF1 RNF10 MAN2A2 PIM1 KMT2E TLDC2 TENT5C RETREG3 PFKFB3 HCLS1 ARHGAP4 P2RY14 PLCB2 IP6K1 ERCC5 FBXL3 ABTB1 HIPK1 MTMR3 PTK2B RSBN1 ARHGEF6 PPM1M
KLHL21 DEDD2 KLF6 MPZL3 ARHGAP30 ARL4C PLXNC1 GPRASP1 ITGAL ITK ACSS1 EVI2A PITPNC1 DUSP2 TERF2IP DCAF5 IQGAP2 FRAT2 STIMATE-MUSTN1 RNASET2 PRKX BTN3A3 KCNA3 NDEL1 FOXO4
RBL2 PROK2 ORAI1 LONRF1 GFI1 TFEB KLF2 PPP1R15B TMCC3 ZFP36 PPP1R15A STAT3 NCF4 SH2D3C NLRC5 ITPRIP ARHGAP25 VSIR CCR6 CRKL GPBP1 ITM2A TMEM71 CYTH4 PIK3CD
